Disease: neuropathy
Species: Mus musculus
Database: Rat Genome Database disease ontology annotations
Description: A nervous system disease that is located in nerves or nerve cells.
Identifier: DOID:870
Synonyms: peripheral neuropathy
Parent terms: is a peripheral nervous system disease
Child terms with annotated genes: hereditary sensory and autonomic neuropathy (23); autosomal recessive congenital indifference to pain (1); small fiber neuropathy (1); early-childhood-onset neurodegeneration with retinitis pigmentosa, sensorineural hearing loss, and demyelinating peripheral neuropathy (1); agenesis of the corpus callosum with peripheral neuropathy (2); familial episodic pain syndrome (3); mononeuropathy (160); neuritis (189); motor peripheral neuropathy (438); sensory peripheral neuropathy (19); inflammatory and toxic neuropathy (8); brachial plexus neuropathy (2); neuromuscular disease (1660); cranial nerve disease (1040); axonal neuropathy (40); Familial Visceral Neuropathy (3); Autosomal Recessive Peripheral Neuropathy with or without Impaired Intellectual Development (2); Painful Neuropathy (10); erythromelalgia (2); diabetic neuropathy (80)
Further genes annotated only to more specific terms: 2359
Evidence codes: IAGP association of genotype and phenotype; ISO sequence orthology

Genes annotated directly (81):
- Lmna (lamin A): ISO from ClinVar PMID:25741868
- Dnajb5 (DnaJ heat shock protein family (Hsp40) member B5): ISO from ClinVar PMID:26257172
- Dok7 (docking protein 7): ISO from ClinVar PMID:16917026
- Pde6a (phosphodiesterase 6A, cGMP-specific, rod, alpha): ISO from ClinVar PMID:22128245
- Spg11 (SPG11, spatacsin vesicle trafficking associated): ISO from ClinVar PMID:18067136
- Polr3a (polymerase (RNA) III (DNA directed) polypeptide A): ISO from ClinVar PMID:21855841
- Hnrnpdl (heterogeneous nuclear ribonucleoprotein D-like): ISO from ClinVar PMID:25741868
- Trpv4 (transient receptor potential cation channel, subfamily V, member 4): ISO from ClinVar PMID:15152081
- Stmn2 (stathmin-like 2): IAGP from MouseDO
- Fbn1 (fibrillin 1): ISO from ClinVar PMID:17576681
- Qrich1 (glutamine-rich 1): ISO from ClinVar PMID:25741868
- Dna2 (DNA replication helicase/nuclease 2): ISO from ClinVar PMID:25741868
- Tubb4a (tubulin, beta 4A class IVA): ISO from ClinVar PMID:22791712
- Gjb1 (gap junction protein, beta 1): ISO from ClinVar PMID:10234007
- Mcm3ap (minichromosome maintenance complex component 3 associated protein): ISO from ClinVar PMID:28492532
- Macrod1 (mono-ADP ribosylhydrolase 1): ISO from ClinVar PMID:25741868
- mt-Nd4 (NADH dehydrogenase 4, mitochondrial): ISO from ClinVar PMID:28027978
- Kif1a (kinesin family member 1A): ISO from ClinVar PMID:21820098
- Mybpc3 (myosin binding protein C, cardiac): ISO from ClinVar PMID:22958901
- Gjb4 (gap junction protein, beta 4): ISO from ClinVar PMID:25741868
- Kcna1 (potassium voltage-gated channel, shaker-related subfamily, member 1): ISO from ClinVar PMID:28492532
- Myh14 (myosin, heavy polypeptide 14): ISO from ClinVar PMID:25741868
- Pex6 (peroxisomal biogenesis factor 6): ISO from ClinVar PMID:19877282
- Kcnd3 (potassium voltage-gated channel, Shal-related family, member 3): ISO from ClinVar PMID:25741868
- Agxt (alanine-glyoxylate aminotransferase): ISO from ClinVar PMID:25741868
- Nemf (nuclear export mediator factor): IAGP from MouseDO
- Prx (periaxin): ISO from ClinVar PMID:11133365
- Ntrk1 (neurotrophic tyrosine kinase, receptor, type 1): ISO from ClinVar PMID:23799134
- Ighmbp2 (immunoglobulin mu DNA binding protein 2): ISO from ClinVar PMID:11528396
- Gdap1 (ganglioside-induced differentiation-associated-protein 1): ISO from ClinVar PMID:18421898
- Dctn1 (dynactin 1): ISO from ClinVar PMID:28492532
- mt-Tk (tRNA lysine, mitochondrial): ISO from ClinVar PMID:12784281
- Phka1 (phosphorylase kinase alpha 1): ISO from ClinVar PMID:25741868
- Kbtbd13 (kelch repeat and BTB (POZ) domain containing 13): ISO from ClinVar PMID:25741868
- Flvcr1 (feline leukemia virus subgroup C cellular receptor 1): ISO from ClinVar PMID:21070897
- Mme (membrane metallo endopeptidase): ISO from ClinVar PMID:16199547
- Braf (B-Raf proto-oncogene, serine/threonine kinase): ISO from ClinVar PMID:25741868
- Setx (senataxin): ISO from ClinVar PMID:19744353
- Ugp2 (UDP-glucose pyrophosphorylase 2): ISO from ClinVar PMID:25741868
- Tymp (thymidine phosphorylase): ISO from ClinVar PMID:25741868
- Kif24 (kinesin family member 24): ISO from ClinVar PMID:26378787
- Kif5a (kinesin family member 5A): ISO from ClinVar PMID:18853458
- Atad3a (ATPase family, AAA domain containing 3A): ISO from ClinVar PMID:25741868
- Morc2a (microrchidia 2A): ISO from ClinVar PMID:25741868
- Alpl (alkaline phosphatase, liver/bone/kidney): ISO from ClinVar PMID:11745997
- Aars1 (alanyl-tRNA synthetase 1): ISO from ClinVar PMID:27993330
- Ngly1 (N-glycanase 1): ISO from ClinVar PMID:24651605
- Kcnj10 (potassium inwardly-rectifying channel, subfamily J, member 10): ISO from ClinVar PMID:25741868
- Pex5 (peroxisomal biogenesis factor 5): ISO from ClinVar PMID:26220973
- Slc22a5 (solute carrier family 22 (organic cation transporter), member 5): ISO from ClinVar PMID:21864509
- Slc12a6 (solute carrier family 12, member 6): ISO from ClinVar PMID:25741868
- Hars1 (histidyl-tRNA synthetase 1): ISO from ClinVar PMID:25741868
- Cox6a1 (cytochrome c oxidase subunit 6A1): ISO from ClinVar PMID:16199547
- Polg (polymerase (DNA directed), gamma): ISO from ClinVar PMID:12210792
- Arsa (arylsulfatase A): ISO from ClinVar PMID:25741868
- Sptlc3 (serine palmitoyltransferase, long chain base subunit 3): ISO from ClinVar PMID:26257172
- Mpz (myelin protein zero): ISO from ClinVar PMID:14711881
- Actg1 (actin, gamma, cytoplasmic 1): ISO from ClinVar PMID:25741868
- Il21r (interleukin 21 receptor): ISO from ClinVar PMID:22235133
- Abca4 (ATP-binding cassette, sub-family A member 4): ISO from ClinVar PMID:10090887
- mt-Tl1 (tRNA leucine 1, mitochondrial): ISO from ClinVar PMID:10799437
- Mefv (Mediterranean fever): ISO from ClinVar PMID:10090880
- Slc38a8 (solute carrier family 38, member 8): ISO from ClinVar PMID:25741868
- Lrsam1 (leucine rich repeat and sterile alpha motif containing 1): ISO from ClinVar PMID:25741868
- Mpv17 (MpV17 mitochondrial inner membrane protein): ISO from ClinVar PMID:23714749
- Kifbp (kinesin family binding protein): ISO from ClinVar PMID:25741868
- Tnfrsf13b (tumor necrosis factor receptor superfamily, member 13b): ISO from ClinVar PMID:16007086
- Ctss (cathepsin S): onset, ISO PMID:21228734
- Itpr1 (inositol 1,4,5-trisphosphate receptor 1): ISO from ClinVar PMID:25741868
- Scn11a (sodium channel, voltage-gated, type XI, alpha): ISO from ClinVar PMID:25741868
- Dync1h1 (dynein cytoplasmic 1 heavy chain 1): ISO from ClinVar PMID:10862709
- Col5a2 (collagen, type V, alpha 2): ISO from ClinVar PMID:25741868
- Sbf1 (SET binding factor 1): ISO from ClinVar PMID:28492532
- Tpp1 (tripeptidyl peptidase I): ISO from ClinVar PMID:11339651
- Nefl (neurofilament, light polypeptide): ISO from ClinVar PMID:25741868
- Nkx2-5 (NK2 homeobox 5): ISO from ClinVar PMID:25741868
- Mfn2 (mitofusin 2): ISO from ClinVar PMID:16714318
- Pnpla6 (patatin-like phospholipase domain containing 6): ISO from ClinVar PMID:25741868
- Abcc6 (ATP-binding cassette, sub-family C member 6): ISO from ClinVar PMID:15723264
- Chrng (cholinergic receptor, nicotinic, gamma polypeptide): ISO from ClinVar PMID:16826520
- Nrg1 (neuregulin 1): ISO PMID:24530887

Genes annotated directly: ISO from ClinVar (10):
- Ap4e1 (adaptor-related protein complex AP-4, epsilon 1)
- Ddx3x (DEAD box helicase 3, X-linked)
- Dhtkd1 (dehydrogenase E1 and transketolase domain containing 1)
- Dnm2 (dynamin 2)
- Gpd1 (glycerol-3-phosphate dehydrogenase 1 (soluble))
- Itpr3 (inositol 1,4,5-triphosphate receptor 3)
- Pmp22 (peripheral myelin protein 22)
- Umod (uromodulin)
- Vps16 (VSP16 CORVET/HOPS core subunit)
- Wnk1 (WNK lysine deficient protein kinase 1)
